HS936T
Homo sapiens, Harmonizome dataset CCLE Cell Line Gene Mutation Profiles

Set type: cell line
Association: gene-cell line associations by mutation of gene in cell line
Measurement: gene mutation by hybrid capture sequencing

Genes (93):
- ADAM28 (ADAM metallopeptidase domain 28)
- MSH3 (mutS homolog 3)
- TIE1 (tyrosine kinase with immunoglobulin like and EGF like domains 1)
- CPNE5 (copine 5)
- BIRC6 (baculoviral IAP repeat containing 6)
- EPHA7 (EPH receptor A7)
- PAK5 (p21 (RAC1) activated kinase 5)
- LRP1 (LDL receptor related protein 1)
- RPS6KA5 (ribosomal protein S6 kinase A5)
- NFIA (nuclear factor I A)
- RIOK1 (RIO kinase 1)
- PREX2 (phosphatidylinositol-3,4,5-trisphosphate dependent Rac exchange factor 2)
- PIK3C2G (phosphatidylinositol-4-phosphate 3-kinase catalytic subunit type 2 gamma)
- ANKK1 (ankyrin repeat and kinase domain containing 1)
- ERBB3 (erb-b2 receptor tyrosine kinase 3)
- MAML3 (mastermind like transcriptional coactivator 3)
- HSP90B1 (heat shock protein 90 beta family member 1)
- EPHA6 (EPH receptor A6)
- NCAM1 (neural cell adhesion molecule 1)
- ATR (ATR checkpoint kinase)
- DDR1 (discoidin domain receptor tyrosine kinase 1)
- TET2 (tet methylcytosine dioxygenase 2)
- MAF (MAF bZIP transcription factor)
- MAP3K14 (mitogen-activated protein kinase kinase kinase 14)
- PRDM16 (PR/SET domain 16)
- CNTN6 (contactin 6)
- CXCL12 (C-X-C motif chemokine ligand 12)
- VEGFC (vascular endothelial growth factor C)
- ELAVL1 (ELAV like RNA binding protein 1)
- N4BP2 (NEDD4 binding protein 2)
- CLTCL1 (clathrin heavy chain like 1)
- EIF4EBP1 (eukaryotic translation initiation factor 4E binding protein 1)
- NRAS (NRAS proto-oncogene, GTPase)
- BRAF (B-Raf proto-oncogene, serine/threonine kinase)
- RECQL4 (RecQ like helicase 4)
- ALPK1 (alpha kinase 1)
- CEP43 (centrosomal protein 43)
- ROBO2 (roundabout guidance receptor 2)
- FBLN5 (fibulin 5)
- EWSR1 (EWS RNA binding protein 1)
- NCOA3 (nuclear receptor coactivator 3)
- UNC13C (unc-13 homolog C)
- KMT2C (lysine methyltransferase 2C)
- CDKN2A (cyclin dependent kinase inhibitor 2A)
- GUCY2C (guanylate cyclase 2C)
- ILK (integrin linked kinase)
- TFRC (transferrin receptor)
- HSP90AB1 (heat shock protein 90 alpha family class B member 1)
- ALPK2 (alpha kinase 2)
- NPR1 (natriuretic peptide receptor 1)
- FN1 (fibronectin 1)
- NUTM1 (NUT midline carcinoma family member 1)
- ITPR2 (inositol 1,4,5-trisphosphate receptor type 2)
- PRKD3 (protein kinase D3)
- JAK2 (Janus kinase 2)
- DNAH8 (dynein axonemal heavy chain 8)
- PRKD1 (protein kinase D1)
- PAX5 (paired box 5)
- STK31 (serine/threonine kinase 31)
- FGFR3 (fibroblast growth factor receptor 3)
- PGR (progesterone receptor)
- TMEM123 (transmembrane protein 123)
- PRKDC (protein kinase, DNA-activated, catalytic subunit)
- MAP3K1 (mitogen-activated protein kinase kinase kinase 1)
- MYH1 (myosin heavy chain 1)
- TTN (titin)
- NLRP1 (NLR family pyrin domain containing 1)
- PRKCA (protein kinase C alpha)
- CDK12 (cyclin dependent kinase 12)
- IGF1R (insulin like growth factor 1 receptor)
- ITGB8 (integrin subunit beta 8)
- EXT1 (exostosin glycosyltransferase 1)
- TRIM33 (tripartite motif containing 33)
- CREB3L2 (cAMP responsive element binding protein 3 like 2)
- PAX3 (paired box 3)
- KDR (kinase insert domain receptor)
- BCR (BCR activator of RhoGEF and GTPase)
- RAPGEF2 (Rap guanine nucleotide exchange factor 2)
- FLI1 (Fli-1 proto-oncogene, ETS transcription factor)
- ATRX (ATRX chromatin remodeler)
- EP300 (EP300 lysine acetyltransferase)
- ETV1 (ETS variant transcription factor 1)
- MAP2K1 (mitogen-activated protein kinase kinase 1)
- NR1H2 (nuclear receptor subfamily 1 group H member 2)
- MN1 (MN1 proto-oncogene, transcriptional regulator)
- CTNNB1 (catenin beta 1)
- ASPH (aspartate beta-hydroxylase)
- UNC79 (unc-79 subunit of NALCN channel complex)
- GRIA3 (glutamate ionotropic receptor AMPA type subunit 3)
- ITGB6 (integrin subunit beta 6)
- ADAM17 (ADAM metallopeptidase domain 17)
- PDGFB (platelet derived growth factor subunit B)
- MAPKBP1 (mitogen-activated protein kinase binding protein 1)
